Compound: D-sorbose
Species: Homo sapiens
Database: DSigDB
Evidence: text mining of abstracts

Genes named with it (1):
- INS (insulin): PMID 23760573, 20492234, 20050825, 21187061, 22877751, 22158727
